Abnormal Iris Morphology (MP:0001322)
Mus musculus, Enrichr library KOMP2 Mouse Phenotypes 2022

Set type: genes associated with a phenotype
Resource: https://www.mousephenotype.org/

Genes (31):
Lyst, Ube3b, Ppat, Tmem165, Plekha5, Nr1d2, Sirt1, Pex6, Spns2, Glyr1, Bmp4, Prdm4, Kdm8, Myo10, Slc20a2, Kat14, Abi2, Mettl5, Fam163a, Agap1, Diaph3, Jmjd1c, Sfrp1, Ehmt1, R3hcc1l,
Trpm7, Cubn, Hsd17b4, Cyb561, Pus1, Duoxa2
